microRNA set: RP11-110I1.6
Species: Homo sapiens
Database: miEAA, NPInter mature

microRNAs (17):
- hsa-miR-149-3p
- hsa-miR-185-3p
- hsa-miR-199a-5p
- hsa-miR-199b-5p
- hsa-miR-218-1-3p
- hsa-miR-223-3p
- hsa-miR-28-3p
- hsa-miR-3064-3p
- hsa-miR-3139
- hsa-miR-331-3p
- hsa-miR-4306
- hsa-miR-455-3p
- hsa-miR-4644
- hsa-miR-490-3p
- hsa-miR-6504-3p
- hsa-miR-6893-3p
- hsa-miR-708-3p
